lipoxin A4 biosynthetic process
Rattus norvegicus, Gene Ontology annotations

The chemical reactions and pathways resulting in the formation of lipoxin A4. Lipoxin A4 is a C20 hydroxy fatty acid having (5S)-, (6R)- and (15S)-hydroxy groups as well as (7E)- (9E)-, (11Z)- and (13E)-double bonds.

Identifier: GO:2001303
Synonyms: lipoxin A4 anabolism; lipoxin A4 biosynthesis; lipoxin A4 formation; lipoxin A4 synthesis; LXA4 anabolism; LXA4 biosynthesis
Parent terms: is a unsaturated fatty acid biosynthetic process; is a long-chain fatty acid biosynthetic process; is a lipoxin biosynthetic process; is a lipoxin A4 metabolic process
Aspect: biological process
Evidence codes: ISO sequence orthology; ISS sequence or structural similarity

Genes annotated directly (3):
- Alox12 (arachidonate 12-lipoxygenase, 12S type): involved in, ISS; ISO
- Alox15 (arachidonate 15-lipoxygenase): involved in, ISS; ISO
- Alox15b (arachidonate 15-lipoxygenase, type B): involved in, ISS; ISO
